Set: broad
Species: Homo sapiens
Database: Harmonizome dataset GeneRIF Biological Term Annotations
Set type: biological term
Association: gene-biological term associations from literature-supported statements describing functions of genes
Measurement: association by literature curation

Genes (244):
A2M AASDHPPT ABCA3 ABCE1 ABCG2 ACER2 ACTB ADAM17 ADAMTS18 ADM AFP ALK ALKBH5 APC APOBEC3B APOE APP AR ARF6 ASCL1 ATXN3 BAX BCL6 BCO2 BEST1
BIRC7 BMP2 BMP6 BSCL2 BST2 CACNA1A CACYBP CAMK2D CASP8AP2 CCL20 CCR2 CCR5 CCR6 CD1B CD209 CD44 CD93 CDH1 CELF1 CERS2 CES1 CES2 CFH CHRNA5 CHRNA7
CLN5 CLOCK COL7A1 COQ4 CTAG1B CTBP1 CX3CL1 CXCL1 CXCL8 CXCR2 CYP19A1 CYP1B1 CYP21A2 CYP2C9 CYP2D6 CYP46A1 DCT DICER1 DKK3 DLX1 DMBT1 DYNC1H1 EGFR EIF2AK2 ERBB2
ERBB3 ERCC2 ESR1 FMR1 FN1 FOXE3 FST FTO FURIN GABRB3 GCG GDF15 GH1 GM2A HAVCR1 HDAC4 HGF HIF1A HJV HLA-A HLTF HNF1B HNF4A HPRT1 HRG
HSP90AB1 IAPP IFITM1 IFITM2 IFITM3 IGF1 IKBKB IL15RA IL31 IRF5 IRF6 IRF7 ISL2 ITGA6 ITGAM ITGB2 ITGB4 KDM5A KLRK1 LAMB2 LMAN1 MAP4K4 MAPT MBNL1 MCL1
MECP2 MED12 MEN1 MET MICA MICB MIR27A MIR34A MIR451A MLC1 MMP12 MMP13 MMP20 MMP7 MMP9 MTDH MTOR MTRFR MYBPC3 MYC MYCN MYH7 NCOA3 NEWENTRY NFKB1
NKX2-5 NOD2 NOG NOS1 NPHP3 NR1I2 NR1I3 NR5A1 NTRK3 NUDT5 NUPR1 OLFM4 OPCML OPRD1 P2RX3 PCSK5 PCSK9 PDHA1 PEX7 PIGV PITX1 PKMYT1 POLE POLG PPARA
PPARG PRKRA PRPH2 PSEN1 PTPRC PWP1 PYCARD QPCT RABIF RARRES2 RELA RET RFX6 RGS1 RIGI RLN3 RNASE8 RPS19 SAMHD1 SBK1 SCN2A SELPLG SGK1 SHOX SKIL
SLC29A3 SLC2A9 SLC6A14 SLC6A3 SLC6A4 SLFN11 SLU7 SMPD1 SMUG1 SORL1 SPAST SPG38 SPN STAT3 STRA6 TAC1 TAC3 TACR3 TAS2R43 TDG TDP1 TF TFF3 TGFB1 THAP1
TIRAP TLR5 TLR7 TLR9 TNFSF10 TOP2A TP63 TRIM28 TSC2 TUBB4B UBE3A UCHL1 UPP2 USP18 VEGFA WDR19 WDR62 WT1 XCR1
